NKX3-1 human tf ARCHS4 coexpression
Homo sapiens, Enrichr library ARCHS4 TFs Coexp

Set type: genes whose expression correlates most with the named gene across public RNA-seq samples
Resource: http://amp.pharm.mssm.edu/archs4

Genes (299):
ABCC4 ABHD2 AC005077.14 AC130709.1 ACACA ACP4 ACSBG2 ACSL3 ACTG2 ACTL7B AFF1 AKAP1 AMACR AMD1 ANO7 AR ARFGEF3 ARHGAP6 ARHGEF26 ARHGEF37 ARHGEF38 ATAD3C BCAM BMPR1B BPIFA3
BTBD19 BTN3A2 C10orf62 C16orf82 C1orf116 C20orf141 C9orf152 CAB39L CACNA1B CACNA1D CANT1 CASZ1 CCDC136 CCDC185 CDK11A CDK19 CEP43 CFAP144P1 CHRNA2 CLDN8 CLK3 CNN1 CNNM2 CPLX3 CPNE4
CPSF1P1 CREB3L4 CRISP2 CRISP3 CRYBG1 CSMD1 CTB-134H23.2 CWH43 CYP4F30P CYP4F8 DMXL1 DNAH8 DNAJB8 DNAJC4 DOP1B EHF ELK4 ENTPD5 EPN3 ERG ERGIC1 FAM174B FAM187B FAM238B FASN
FGFRL1 FNDC8 FOLH1 FOXA1 FOXP1 FUNDC2P2 GARIN3 GARIN4 GARIN5B GARIN6 GIGYF2 GOLGA2P6 GOLGA6C GOLGA6D GOLGA6L10 GOLGA6L17P GOLGA6L2 GOLGA6L22 GOLGA6L3P GOLGA6L5P GOLGA6L6 GOLGA6L7 GOLGA8F GOLM1 GPR137
GPRIN2 GRHL2 GTF2IP13 GTF2IP20 H1-7 HECTD4 HID1 HLA-F HLA-V HLCS HMGN2P46 HOMER2 HOMER2P1 HOXA13 HOXB13 HS3ST1 HTATSF1P1 IGF1R IHH KCNH6 KCNJ2 KCNN2 KIAA1217 KLK2 KLK3
KLK4 KLLN LA16C-3G11.7 LELP1 LMAN1L LPIN3 LPP LRRC26 MAML3 MARK2 MARVELD2 MAVS MCCC2 MESP1 MIA3 MLPH MROH7 MTRNR2L11 MYH11 MYO6 NAALADL2 NABP1 NAXD NBEAP1 NCAPD3
NDRG1 NEDD4L NEFH NETO1 NFIC NFIX NPDC1 NPIPB4 NSUN4 NUMA1 NWD1 ODF1 OR51E1 OR51E2 OR7E47P PAK4 PCSK4 PDE9A PDLIM5 PEX10 PGK2 PHF12 PLA1A PLEKHA3 PLEKHH1
PLPP1 PMEPA1 PNPLA7 POTEG POTEH POTEI POTEM PRAC1 PRAC2 PRM2 PROCA1 PRR30 PRUNE2 RAB12 RALGAPA2 RASSF3 RBM47 RDH11 RERE RNF151 RP11-100G15.12 RP11-1023L17.2 RP11-104H15.12 RP11-124L9.2 RP11-244K5.6
RP11-24M17.5 RP11-402G3.5 RP11-404K5.2 RP11-40A7.2 RP11-457D20.2 RP11-483E23.2 RP11-486O13.5 RP11-566K19.5 RP11-578F21.4 RP11-599B13.9 RP11-613H2.1 RP11-727F15.14 RP11-810K23.10 RP11-810K23.7 RP11-93O17.2 RP11-974F13.5 RPL7P16 SAXO1 SEC16A SEMG1 SEMG2 SH3RF1 SHOX SIM2 SIPA1L3
SLC25A48 SLC29A2 SLC30A4 SLC44A4 SLC45A3 SMCP SMKR1 SORD SORD2P SPATA20 SPATA3 SPATA31E1 SPATA31F1 SPATA32 SPATC1 SPDEF SPEM1 SPEM2 SPON2 SPPL2C SPTBN2 SRMS SRRM5 STEAP1 STEAP2
STEAP4 STPG3 SYT7 SYTL2 TBX3 TCP11 TDRD1 TEX38 TEX44 TGM4 TM7SF2 TMCO5A TMEM191A TMEM191B TMEM191C TMPRSS2 TNP1 TPD52 TPM3P9 TPPP2 TRGC1 TRGV9 TRIB1 TRIM17 TRPM4
TRPM8 TRPV6 TSKS TSSK2 TSSK6 TTC6 TTLL8 TXNDC2 UBL4B UBQLN3 USP54 UTRN VN1R32P VRK3 VWA2 WNK2 ZDHHC19 ZNF385B ZNF414 ZNF577 ZNF614 ZNF615 ZNF649 ZNF688
